# positive regulation of filopodium assembly

Organism: Dictyostelium discoideum
Source: Gene Ontology annotations
Aspect: biological process
Evidence codes: IMP mutant phenotype

Any process that activates or increases the frequency, rate or extent of the assembly of a filopodium, a thin, stiff protrusion extended by the leading edge of a motile cell such as a crawling fibroblast or amoeba, or an axonal growth cone.

Genes annotated directly (2):
- cnrN (C2 tensin-type domain-containing protein): acts upstream of or within, IMP PMID:38940195
- rasC (Ras GTPase): acts upstream of or within, IMP PMID:15878331

Identifier: GO:0051491
Synonyms: positive regulation of filopodia biosynthesis; positive regulation of filopodia formation; positive regulation of filopodium formation; up regulation of filopodium formation; up-regulation of filopodium formation; upregulation of filopodium formation
Parent terms: is a regulation of filopodium assembly; is a positive regulation of plasma membrane bounded cell projection assembly
Regulates: positively regulates filopodium assembly
